Organism: Saccharomyces cerevisiae S288C
Source: Saccharomyces Genome Database phenotype annotations

Genes whose perturbation gives this phenotype (1):
- ILV5 (ketol-acid reductoisomerase): null, classical genetics, slightly higher alcohol concentration PMID:33502852

Phenotype: chemical compound accumulation: increased (alcohol)
Parent terms: is a chemical compound accumulation: increased
